GO term: glutathione disulfide oxidoreductase activity
Species: Aspergillus nidulans FGSC A4
Database: Gene Ontology annotations
Description: Catalysis of the reaction: 2 glutathione + electron acceptor = glutathione disulfide + electron donor.
Identifier: GO:0015038
Synonyms: glutathione disulphide oxidoreductase activity
Parent terms: is a disulfide oxidoreductase activity
Child terms with annotated genes: glutathione-disulfide reductase (NADPH) activity (1); glutathione dehydrogenase (ascorbate) activity (1)
Aspect: molecular function
Evidence codes: IBA biological aspect of ancestor; IEA electronic annotation

Genes annotated directly (4):
- ANIA_04215 (glutaredoxin): enables, IBA
- ANIA_04304 (monothiol glutaredoxin GRX5): enables, IEA
- ANIA_07567 (PICOT family protein): enables, IEA
- ANIA_09464 (uncharacterized protein): enables, IBA

Further genes annotated to more specific terms (2):
- ANIA_10273 (glutathione S-transferase family protein)
- glr1 (glutathione-disulfide reductase glrA)
